# amylin receptor complex 1

Organism: Macaca mulatta
Source: Gene Ontology annotations
Aspect: cellular component
Evidence codes: IEA electronic annotation

A G protein-coupled receptor complex that serves as a receptor for amylin polypeptide (AMY) and consists of a calcitonin receptor (CTR/CALCR) and a receptor activity-modifying protein (RAMP) 1. Amylin receptor complex 1 (AMY1) also serves as a receptor for the calcitonin related peptide (CGRP) and adrenomedullin (AM/ADM).

Genes annotated directly (1):
- CALCR (calcitonin receptor): part of, IEA

Identifier: GO:0150056
Synonyms: AMY1 complex
Parent terms: is a amylin receptor complex
